warfarin sensitivity
Mus musculus, Alliance of Genome Resources disease annotations

An inherited metabolic disorder that is characterized by a low tolerance for the drug warfarin.

Identifier: DOID:0080666
Synonyms: coumarin sensitivity
Parent terms: is a autosomal dominant disease; is a inherited metabolic disorder
Child terms with annotated genes: X-linked warfarin sensitivity (1)
Evidence codes: IEA electronic annotation

Associated genes (1):
- Vkorc1 (vitamin K epoxide reductase complex, subunit 1): implicated via orthology, IEA based on Vkorc1 (Rno)

Further genes annotated to more specific terms (1):
- F9 (coagulation factor IX)
